# aldicarb response variant

Organism: Caenorhabditis elegans
Source: WormBase phenotype annotations
Further genes annotated only to more specific terms: 321

Animals exhibit variations in their response to aldicarb compared to that observed in control animals.

Genes whose perturbation gives this phenotype (7):
- lrp-1 (Low-density lipoprotein receptor-related protein): (RNAi) WBPaper00040828
- mfsd-6 (Major facilitator superfamily associated domain-containing protein): (allele) WBPaper00050231
- gar-2 (G-protein coupled receptors family 1 profile domain-containing protein;Muscarinic acetylcholine receptor gar-2): (allele) WBPaper00051184
- W10C8.5 (arginine kinase): (allele) WBPaper00050231
- goa-1 (Guanine nucleotide-binding protein G(o) subunit alpha): (allele) WBPaper00004721
- sng-1 (Synaptogyrin homolog 1): (allele) WBPaper00039786
- ckr-1 (G-protein coupled receptors family 1 profile domain-containing protein): (allele) WBPaper00050231

Identifier: WBPhenotype:0000680
Parent terms: is a acetylcholinesterase inhibitor response variant
Child terms with annotated genes: aldicarb hypersensitive (87); aldicarb resistant (249)
